Disease: extranodal marginal zone lymphoma of mucosa-associated lymphoid tissue
Species: Rattus norvegicus
Database: Alliance of Genome Resources disease annotations
Description: A marginal zone B-cell lymphoma that has material basis in mucosal tissue involved in antibody production.
Identifier: DOID:0050909
Synonyms: LYMPHOMA, MUCOSA-ASSOCIATED LYMPHOID TYPE; Lymphoma of Mucosa Associated Lymphoid Tissue; MALT lymphoma; MALT lymphoma of the dura; MALT LYMPHOMA, SOMATIC; mucosa associated lymphoid tissue lymphoma
Parent terms: is a marginal zone lymphoma
Evidence codes: IEA electronic annotation

Associated genes (5):
- Bcl10 (BCL10, immune signaling adaptor): implicated via orthology, IEA based on BCL10 (Hsa)
- Birc3 (baculoviral IAP repeat-containing 3): implicated via orthology, IEA based on BIRC3 (Hsa)
- Cxcr4 (C-X-C motif chemokine receptor 4): marker via orthology, IEA based on CXCR4 (Hsa)
- Malt1 (MALT1 paracaspase): implicated via orthology, IEA based on MALT1 (Hsa)
- RT1-Ba (RT1 class II, locus Ba): implicated via orthology, IEA based on HLA-DQA1 (Hsa)
